NONHSAG002672
Homo sapiens, miEAA, NPInter mature

microRNAs (6):
- hsa-miR-379-3p
- hsa-miR-320d
- hsa-miR-320b
- hsa-miR-4429
- hsa-miR-3529-5p
- hsa-miR-320c
